Organism: Homo sapiens
Source: miEAA, miRWalk GO mature

microRNAs (94):
- hsa-miR-16-5p
- hsa-miR-520c-3p
- hsa-miR-652-3p
- hsa-miR-320a-3p
- hsa-miR-99a-5p
- hsa-miR-503-5p
- hsa-miR-155-5p
- hsa-miR-106b-5p
- hsa-miR-331-3p
- hsa-miR-92a-3p
- hsa-miR-423-3p
- hsa-miR-222-3p
- hsa-miR-141-3p
- hsa-miR-30b-5p
- hsa-miR-200c-3p
- hsa-miR-130a-3p
- hsa-miR-149-5p
- hsa-let-7d-5p
- hsa-miR-122-5p
- hsa-miR-196b-5p
- hsa-miR-98-5p
- hsa-miR-197-3p
- hsa-miR-378a-3p
- hsa-miR-96-5p
- hsa-miR-23b-3p
- hsa-miR-30c-5p
- hsa-let-7a-5p
- hsa-miR-335-5p
- hsa-miR-26a-5p
- hsa-miR-106a-5p
- hsa-miR-26b-5p
- hsa-miR-148a-3p
- hsa-miR-18a-3p
- hsa-miR-19b-3p
- hsa-miR-30a-5p
- hsa-miR-30c-2-3p
- hsa-miR-186-5p
- hsa-miR-193b-3p
- hsa-miR-15a-5p
- hsa-let-7b-5p
- hsa-miR-181d-5p
- hsa-miR-100-5p
- hsa-miR-484
- hsa-miR-185-5p
- hsa-let-7e-5p
- hsa-miR-215-5p
- hsa-miR-22-3p
- hsa-miR-615-3p
- hsa-miR-93-5p
- hsa-miR-128-3p
- hsa-miR-148b-3p
- hsa-miR-1-3p
- hsa-miR-1260b
- hsa-miR-877-3p
- hsa-miR-365a-3p
- hsa-miR-760
- hsa-miR-25-3p
- hsa-miR-500a-5p
- hsa-miR-421
- hsa-miR-130b-3p
- hsa-miR-21-5p
- hsa-miR-17-5p
- hsa-miR-200a-3p
- hsa-miR-192-5p
- hsa-miR-324-3p
- hsa-miR-196a-5p
- hsa-miR-124-3p
- hsa-miR-212-3p
- hsa-miR-20a-5p
- hsa-miR-195-5p
- hsa-miR-3176
- hsa-miR-378a-5p
- hsa-miR-375-3p
- hsa-miR-3620-3p
- hsa-miR-101-3p
- hsa-miR-204-5p
- hsa-miR-9-5p
- hsa-miR-106b-3p
- hsa-miR-7-5p
- hsa-miR-429
- hsa-miR-138-5p
- hsa-miR-500a-3p
- hsa-miR-125a-5p
- hsa-let-7g-5p
- hsa-miR-10a-5p
- hsa-miR-125b-5p
- hsa-miR-675-5p
- hsa-miR-132-3p
- hsa-miR-590-3p
- hsa-miR-328-3p
- hsa-miR-1307-3p
- hsa-miR-532-3p
- hsa-miR-423-5p
- hsa-miR-200b-3p

microRNA set: GO0031175 neuron projection development
